Organism: Caenorhabditis elegans
Source: Alliance of Genome Resources disease annotations
Evidence codes: IEA electronic annotation

Associated genes (1):
- jph-1 (Junctophilin-1): implicated via orthology, IEA based on JPH1 (Hsa)

Disease: congenital myopathy 25
A congenital myopathy characterized by prominent facial, ocular, and bulbar features that has material basis in homozygous mutation in the JPH1 gene on chromosome 8q21.
Identifier: DOID:0061256
Synonyms: CMYO25
Parent terms: is a autosomal recessive disease; is a congenital myopathy
